# ZNF736 (zinc finger protein 736)

Organism: Homo sapiens
Source: ChEA3, ARCHS4 co-expression library
Content: the 300 genes whose expression follows the factor's most closely across public RNA-seq samples

Co-expressed genes (300):
AP1S2P1, TDH, NCOR1P2, RNF32, AFG1L, NCOR1P1, TOX4P1, FRK, ANTXRLP1, LTV1, COX7B2, FAM228B, TIGD1, RPAP2, ADAM32, INTU, FBXO15, ZNF471, POTEC, B4GALNT2, MIPOL1, CCDC125, NCOR1P3, FCRL5, KIAA1328,
SFT2D2, ADIG, CFAP69, NXF3, CCDC169, HTN1, ZNF37BP, TRIM60P18, IQCF2, DUXAP5, CCDC122, ATP9B, SULT1B1, TMEM212, CCDC144A, CLN5, SZT2, BOD1L2, WDPCP, ASTN2, TEX9, SMG1, DDHD1, ASB3, ANKRD36BP2,
FSIP2, IQCF6, ZNF37A, CAPS2, ERICH2, SRD5A1, ZSCAN30, TMEM182, PUS7L, GADL1, OVCH1, ADAMTSL3, HLA-DQA1, AKR1B15, KCNV1, ZNF781, PIGPP4, SHISA9, ODF2L, ZNF670-ZNF695, NXNL2, APOL4, ZBTB37, CCDC144BP, KBTBD3,
TCAF2, BLOC1S6, KMT2C, CYB5R4, ASCL4, MED13L, VN1R2, SPTLC3, TPH2, HELB, PPP1R2C, CYP46A1, SPMAP2L, DYNAP, SMG1P1, CYSLTR1, XAF1, PARP15, EPPIN, ABCA9, NEDD4, SHC4, ZNF519, TRAPPC3L, REST,
EFCAB6, VPS13B, IGFL4, SLC22A25, ALPK1, ACOT11, VN1R40P, STK33, FAM111B, WTIP, DNAJC10, MYLK3, SPATA6L, CFLAR, PPIAL4G, HTRA4, TTC39B, UNC80, APOOP3, MORC4, ERVW-1, KCNB1, LNPEP, ATXN3, XRCC2,
ANKRD20A19P, BIRC6, DPY19L2P2, MYORG, REV3L, OTUD7B, ANTXRL, FGF13, ZNF562, APOL6, RASEF, ACTR3BP1, VPS13C, GAS2L1P2, CFAP54, CYB5R5, TMEM45A, ASPA, REXO1L1P, TTC7B, UBR5, SMARCA2, SHPRH, ATP10B, ARID1B,
ZFC3H1, PCDHA4, OR11A1, SNAPC5P1, MAP3K1, FRYL, MCF2L2, SCART1, INO80C, SMG1P3, EFHC1, ANKRD20A3P, ZNF780A, ZNF280D, HERC1, GOLGA2P5, KYNU, ATM, NR2C2, HTN3, MACF1, BRWD1, LDHAL6CP, TTC34, DOCK2,
ZDHHC15, EFCAB3, ZNF480, EFCAB12, OR4Q2, MDM4, SUCLG2P4, ZNF445, TEX35, MCTP2, MYCBP2, TAF1, MGA, TMC2, ZNF37CP, GOLGA8CP, SNX13, ZNF717, WHAMMP3, BCL2, CECR7, USP34, MBNL1, GALR1, AP2S1,
KCNE4, GPATCH2L, ASB4, PEAK1, N4BP2L2, OLA1P3, TBC1D1, LIMD1, NIBAN3, ANKLE1, FGD6, ARL17A, NFX1, ANKRD20A8P, CIITA, EYS, BLTP1, CCDC30, CEP192, MITD1, DOCK8, GK5, VPS13D, ELK4, TET2,
REL, GLIPR1L2, SLFN12L, FAM120C, ANKRD36, LRRC37A4P, TBC1D32, PRDX2P2, ZNF621, APOOP1, NAIP, POU5F2, SPN, ORC4, PPIP5K2, GPR137C, DYRK1A, PLCG2, DELEC1, TBC1D5, GRAMD4P3, APOO, CBX1P3, DDX17, TRPM7,
LRBA, POLR1HASP, AXDND1, ATP5F1AP10, PGBD2, SPG11, ALG10B, TOGARAM2, PFN1P2, CFL1, PHC3, ABCC9, DMXL1, UBN2, HNRNPA1P54, ARFGEF1, WDFY4, RNF169, SYNE3, EPB41L4A, GSTO2, KLF8, USP15, MED13, OGT,
FER, GEN1, UHRF2, DGKB, ARAFP3, MSI2, POLR2J3, RILPL2, ABCA6, LCLAT1, TCTN1, SYNE1, DENND11, KPNA5, KANSL1L, PCNX1, ACTG1P17, AURKAIP1, SMCHD1, GOLGA8N, PCSK5, CCDC14, RBM28, DNM1P51, NIN
